Gene list: Human adenovirus 1 IVa2
Species: Homo sapiens
Database: Enrichr library Virus-Host PPI P-HIPSTer 2020
Set type: human proteins that interact, or are predicted to interact, with a virus or viral protein
Resource: http://phipster.org/

Genes (52):
ABCC1, ABCA10, UBD, GRB2, ABCB11, PKM, RAD23B, ABCA6, TK1, UBC, TAP1, ABCG8, SFN, YWHAG, BRCA1, ABCC10, ABCC3, ABCB4, AK9, ABCC9, ABCC6, TERF2, ABCC2, ATM, SRC,
YWHAH, ABCA9, ITGA4, APP, ABCC8, ESR1, ABCC5, YWHAZ, STAT1, ABCA7, YWHAB, MSN, ABCA8, ABCE1, ABCA3, FN1, ABCC12, YWHAE, ABCC11, TAP2, STAT3, ABCD2, YWHAQ, CFTR, EZR,
VCP, ABCG4
